Organism: Homo sapiens
Source: ChEA3 tissue library, adipose
Content: genes co-expressed with the factor in samples of this tissue

Co-expressed genes (300):
KYNU PCDHA4 RP11-307A17.2 FRK WDPCP FAM241A OLA1P3 AL023806.1 HELB UNC80 CCDC125 ZC3H11D ANKRD36BP2 ADGRF1 PGM5P2 MIPOL1 IYD RPAP2 LINC02898 ATP10B CYB5R5 MAB21L3 RP11-169L17.3 SLC35E3 FAM228B
RP11-331G2.6 SCD5 FSIP2 STK33 RP5-1000K24.2 ZNF670-ZNF695 NOPCHAP1 OPHN1 ZNF519 REL ORC4 INTU TMEM182 NEDD4 TMEM212 ATXN3 C4BPB RASEF HTN1 KPNA5 ZNF8 RNFT2 SLC27A5 ZKSCAN3 ATP9B
CCDC122 TEX9 GADL1 ADAMTSL3 SULT1B1 PARP15 KIAA1328 MCF2L2 TNFRSF9 RP11-455G16.1 SFT2D2 CYP3A5 SHISA9 C4orf36 RP11-153M7.3 CA5A BPTF SH2D3A CCDC30 RP11-526A4.1 MTRFR NOS1 C12orf76 CYSLTR1 TBC1D32
ODF2L NCMAP PDE6A FTO UTS2B DISP2 ASTN2 GNRHR2 C2orf81 FAM227A SPINK9 FAM120C HTN3 DCDC1 POU2AF1 AC008072.1 CFAP251 NPAP1 TMEM45A ACBD7 ZFP42 RPS6KA5 OR7D2 OR7E94P KCNJ6
GYG2P1 ASB3 CFAP54 UBN2 MYLK3 MAS1 CDC20B GPR82 ZNF554 KIAA2012 ZNF713 CFAP97D1 GSG1 RP11-231P20.2 RP11-10O17.1 ZNF665 RAD51D HYKK BLOC1S6 SLC6A20 AGO3 MORC4 SGSM1 KIF6 WTIP
ZNF556 ZNF793 BTBD19 MTCO1P1 ALOX12P2 CTD-2311M21.2 VPS13B WFDC1 NBPF9 TMEM192 CFAP92 TBC1D8B SLCO1A2 ANXA13 GLB1L3 C2CD3 CFAP74 ABHD12B LRRK1 HAMP CYB5R4 PATE4 ZNF620 SPC25 L2HGDH
ZNF774 DPY19L2P2 AGBL1 ST8SIA5 AKR1B15 HERC2P5 HERC2P8 KCNA7 ZBTB25 TCF23 LPAL2 AC012513.4 XKR9 ADAM3A HTRA4 STMND1 ABCC9 ALG11 CSPG4P12 FAM47E CTCFL ZNF716 RDH16 LRRC57 HHLA1
CTB-134H23.3 BCL2L14 ZSCAN30 SFTPB PPP5D1P CNKSR3 CHRNB4 SPIRE2 TCAF2 RP11-624J6.2 ANKLE1 SLFN12L LIN28A PACRGL NIBAN3 SLC9A4 KLRD1 OR4A14P HHLA2 IDO2 HYPK KMT2A XRCC2 AL354828.1 ACSM2A
CCDC150 HRG P2RX5-TAX1BP3 ADGRD2 CYP2B6 MROH7 TTC34 ZNF101 PTCHD1 RP11-124L9.2 PCDHA9 ABI2 PRDM7 CDKL5 ZNF470 PEX26 MORN3 AP005901.1 MTND5P32 SPDYE16 KIR3DX1 TMEM236 PCDH11Y SPIB STK3
FAR2P1 CEACAM22P PRDM2 MYT1L SLC13A5 ZNF660 INO80C IGHVII-30-43 ZNF814 SLC19A4P SCGB3A2 SYT2 UGT1A1 GABPB2 CRX GABRB2 LRRC74B RP11-153I24.5 PCSK5 CASP14 SLC26A8 C5AR2 KLHL33 PRR23B ARHGEF9
PTGES3L RHBG EYS PCDH11X SKINT1L AC110926.4 UGT3A1 RP11-58E21.1 FUT2 ACKR2 SLC28A2 GABRP MDS2 OR11A1 CTD-2521M24.4 AL356289.1 UPB1 RP11-44D5.1 RP11-566K19.12 BCAS4 SPEF2 MPV17L MOBP TFPI TRIM73
GABRB3 TSPAN10 ZNF562 FGF13 ACSM2B MTND5P35 RBM28 CYP4F8 DENND2C SPTLC3 FUT3 FBXL18 NOS2P3 CATSPERG GALR1 ELOCP33 SHPRH PDE4C SACK1F DAND5 ZC3H12D AGBL4 SLC44A3-AS1 NFX1 MAST1

Transcription factor: ZNF445 (zinc finger protein 445)
